Organism: Mus musculus
Source: singleCellBase
Tissue: Gland

Markers, PMID 32479261 (1):
Ly6c2

Markers, PMID 32785175 (4):
- Tnip3 (TNFAIP3 interacting protein 3)
- Cd14 (CD14 antigen)
- Cd68 (CD68 antigen)
- Retnla (resistin like alpha)

Cell type: Monocytes, Gland
Papers: Tissue-resident macrophages promote extracellular matrix homeostasis in the mammary gland stroma of nulliparous Mouse | Single-Cell RNA-seq Reveals Obesity-Induced Alterations in the Brca1-Mutated Mammary Gland Microenvironment
